Organism: Mus musculus (genes given as human orthologs)
Source: Harmonizome dataset MPO Gene-Phenotype Associations
Set type: phenotype
Association: gene-phenotype associations from phenotyping studies of knockout mice
Measurement: association by various assays depending on phenotype

Genes (7):
IL21R PACSIN1 CGAS TANK CHI3L1 TLR9 STING1

Gene set: abnormal plasmacytoid dendritic cell physiology
any functional anomaly of phagocytic dendritic cells that are morphologically similar to plasma cells, but do not express B lineage markers, and produce large amounts of alpha/beta interferons (IFN-/) in response to viral and bacterial stimuli; plasmacytoid dendritic cells are found in the thymic medulla and lymph node T cell areas and are responsible for immune tolerance (Mammalian Phenotype Ontology, MP_0008769)
Link: http://www.informatics.jax.org/searches/Phat.cgi?id=MP:0008769
